Organism: Homo sapiens
Source: Harmonizome dataset Pathway Commons Protein-Protein Interactions
Set type: interacting protein
Association: protein-protein associations from low-throughput or high-throughput protein-protein interaction data
Measurement: association by data aggregation

Genes (1):
- APP (amyloid beta precursor protein)

Gene list: FAAH2
fatty acid amide hydrolase 2. This gene encodes a fatty acid amide hydrolase that shares a conserved protein motif with the amidase signature family of enzymes. The encoded enzyme is able to catalyze the hydrolysis of a broad range of bioactive lipids, including those from the three main classes of fatty acid amides; N-acylethanolamines, fatty acid primary amides and N-acyl amino acids. This enzyme has a preference for monounsaturated acyl chains as a substrate.[provided by RefSeq, Sep 2009] (NCBI Entrez Gene Database, 158584)
Link: http://www.ncbi.nlm.nih.gov/gene/158584
